Hernia, Diaphragmatic
Homo sapiens, Comparative Toxicogenomics Database

Identifier: MESH:D006548

Marker or mechanism genes (41):
- SLIT3 (slit guidance ligand 3): PMID 17436238
- FGF2 (fibroblast growth factor 2): PMID 10646786
- GATA6 (GATA binding protein 6): PMID 18280291
- TGFB1 (transforming growth factor beta 1): PMID 10646786
- WT1 (WT1 transcription factor): PMID 17436238
- KCNB1 (potassium voltage-gated channel subfamily B member 1): PMID 15088113
- BMP4 (bone morphogenetic protein 4): PMID 18280291
- SFTPB (surfactant protein B): PMID 10830305, 16863852
- SFTPC (surfactant protein C): PMID 10751355
- AGT (angiotensinogen): PMID 16292651
- AGTR1 (angiotensin II receptor type 1): PMID 16292651
- THAS (thoracoabdominal syndrome): PMID 2139758
- TNF (tumor necrosis factor): PMID 10541330
- KCNA2 (potassium voltage-gated channel subfamily A member 2): PMID 15088113
- GATA4 (GATA binding protein 4): PMID 18280291
- NKX2-1 (NK2 homeobox 1): PMID 10830305, 16863852
- ZFPM2 (zinc finger protein, FOG family member 2): PMID 17436238
- IL6 (interleukin 6): PMID 18500730
- THRA (thyroid hormone receptor alpha): PMID 11685700
- STRA6 (signaling receptor and transporter of retinol STRA6): PMID 17273977
- NR2F2 (nuclear receptor subfamily 2 group F member 2): PMID 17436238
- EDNRB (endothelin receptor type B): PMID 10693666
- GJA1 (gap junction protein alpha 1): PMID 16292552, 16720372
- FOXA2 (forkhead box A2): PMID 16863852
- NPPA (natriuretic peptide A): PMID 11584395
- EDN1 (endothelin 1): PMID 10693666, 9473106
- FGF18 (fibroblast growth factor 18): PMID 17303798
- ELN (elastin): PMID 10359170
- THRB (thyroid hormone receptor beta): PMID 11685700
- ICAM1 (intercellular adhesion molecule 1): PMID 12759764, 17245593
- NOS3 (nitric oxide synthase 3): PMID 7576705, 8863223
- VCAM1 (vascular cell adhesion molecule 1): PMID 12759764
- KCNMA1 (potassium calcium-activated channel subfamily M alpha 1): PMID 15088113
- UCHL1 (ubiquitin C-terminal hydrolase L1): PMID 18958481
- LRP2 (LDL receptor related protein 2): PMID 17632512
- EDNRA (endothelin receptor type A): PMID 10693666, 9473106
- AQP5 (aquaporin 5): PMID 17245593, 17270560
- HOXB3 (homeobox B3): PMID 18351244
- IGF2 (insulin like growth factor 2): PMID 10370016
- HOXA5 (homeobox A5): PMID 18351244
- IGF1 (insulin like growth factor 1): PMID 10370016

Therapeutic target genes (1):
- CFTR (CF transmembrane conductance regulator): PMID 16473863
